amblyopia
Danio rerio, Alliance of Genome Resources disease annotations

An eye disease that is characterized by poor vision in one eye resulting from the brain failing to process inputs from one eye and over time favors the other eye. The weaker or lazy eye often wanders inward or outward.

Identifier: DOID:10376
Synonyms: amblyopias; Anisometropic Amblyopia; anisometropic amblyopias; Developmental Amblyopia; Developmental Amblyopias; lazy eye
Parent terms: is a eye disease; is a Vision Disorders; is a brain disease
Evidence codes: IEA electronic annotation

Associated genes (7):
- erbb3b (erb-b2 receptor tyrosine kinase 3b): marker via orthology, IEA based on Erbb3 (Rno)
- erbb4a (erb-b2 receptor tyrosine kinase 4a): marker via orthology, IEA based on Erbb4 (Rno)
- erbb3a (erb-b2 receptor tyrosine kinase 3a): marker via orthology, IEA based on Erbb3 (Rno)
- erbb4b (erb-b2 receptor tyrosine kinase 4b): marker via orthology, IEA based on Erbb4 (Rno)
- si:ch73-383l1.1 (si:ch73-383l1.1): marker via orthology, IEA based on Erbb4 (Rno)
- ppargc1a (peroxisome proliferator-activated receptor gamma, coactivator 1 alpha): marker via orthology, IEA based on Ppargc1a (Rno)
- erbb2 (erb-b2 receptor tyrosine kinase 2): marker via orthology, IEA based on Erbb2 (Rno)
